# Neuroblastoma

Organism: Homo sapiens
Source: Human Phenotype Ontology gene annotations

Neuroblastoma is a solid tumor that originate in neural crest cells of the sympathetic nervous system. Most neuroblastomas originate in the abdomen, and most abdominal neuroblastomas originate in the adrenal gland. Neuroblastomas can also originate in the thorax, usually in the posterior mediastinum.

Genes with this phenotype in their diseases (60):
- BDNF (brain derived neurotrophic factor): Congenital central hypoventilation syndrome (ORPHA:661, occasional)
- PDPN (podoplanin): 1p36 deletion syndrome (ORPHA:1606, occasional)
- PIK3CA (phosphatidylinositol-4,5-bisphosphate 3-kinase catalytic subunit alpha): Lynch syndrome (ORPHA:144, occasional)
- RERE (arginine-glutamic acid dipeptide repeats): 1p36 deletion syndrome (ORPHA:1606, occasional)
- NSD1 (nuclear receptor binding SET domain protein 1): Sotos syndrome (ORPHA:821, very rare)
- EPCAM (epithelial cell adhesion molecule): Lynch syndrome (ORPHA:144, occasional)
- PMS2 (PMS1 homolog 2, mismatch repair system component): Lynch syndrome (ORPHA:144, occasional)
- RUNX1 (RUNX family transcription factor 1): hereditary thrombocytopenia and hematological cancer predisposition syndrome associated with RUNX1 (OMIM:601399)
- BRAF (B-Raf proto-oncogene, serine/threonine kinase): Noonan syndrome with multiple lentigines (ORPHA:500, occasional)
- KRAS (KRas proto-oncogene, GTPase): Lynch syndrome (ORPHA:144, occasional)
- MUTYH (mutY DNA glycosylase): Familial colorectal cancer Type X (ORPHA:440437, occasional)
- BMPR1A (bone morphogenetic protein receptor type 1A): Familial colorectal cancer Type X (ORPHA:440437, occasional)
- SDHB (succinate dehydrogenase complex iron sulfur subunit B): pheochromocytoma/paraganglioma syndrome 4 (OMIM:115310, occasional)
- RAF1 (Raf-1 proto-oncogene, serine/threonine kinase): Noonan syndrome with multiple lentigines (ORPHA:500, occasional)
- ATM (ATM serine/threonine kinase): Familial colorectal cancer Type X (ORPHA:440437, occasional)
- PMS1 (PMS1 homolog 1, mismatch repair system component): Lynch syndrome (ORPHA:144, occasional)
- CHEK2 (checkpoint kinase 2): Familial colorectal cancer Type X (ORPHA:440437, occasional)
- GABRD (gamma-aminobutyric acid type A receptor subunit delta): 1p36 deletion syndrome (ORPHA:1606, occasional)
- UBE4B (ubiquitination factor E4B): 1p36 deletion syndrome (ORPHA:1606, occasional)
- SEMA4A (semaphorin 4A): Familial colorectal cancer Type X (ORPHA:440437, occasional)
- MYCN (MYCN proto-oncogene, bHLH transcription factor): Megalencephaly-Polydactyly Syndrome (OMIM:620748, 2/2); Neuroblastoma (ORPHA:635, very frequent)
- ALK (ALK receptor tyrosine kinase): Neuroblastoma (ORPHA:635, very frequent)
- GPC3 (glypican 3): Simpson-Golabi-Behmel syndrome (ORPHA:373, occasional)
- MSH6 (mutS homolog 6): Lynch syndrome (ORPHA:144, occasional)
- SPEN (spen family transcriptional repressor): 1p36 deletion syndrome (ORPHA:1606, occasional)
- RET (ret proto-oncogene): Haddad syndrome (ORPHA:99803, occasional)
- RPS20 (ribosomal protein S20): Familial colorectal cancer Type X (ORPHA:440437, occasional)
- YY1 (YY1 transcription factor): Gabriele-de Vries syndrome (ORPHA:506358, occasional)
- PHOX2B (paired like homeobox 2B): central hypoventilation syndrome, congenital, 1, with or without Hirschsprung disease (OMIM:209880, 1/20); neuroblastoma, susceptibility to, 2 (OMIM:613013, 5%); Congenital central hypoventilation syndrome (ORPHA:661, occasional); 2 more
- NUTM1 (NUT midline carcinoma family member 1): NUT midline carcinoma (ORPHA:443167, frequent)
- LIN28B (lin-28 RNA binding posttranscriptional regulator B): Neuroblastoma (ORPHA:635, very frequent)
- PRDM16 (PR/SET domain 16): 1p36 deletion syndrome (ORPHA:1606, occasional)
- MLH1 (mutL homolog 1): mismatch repair cancer syndrome 1 (OMIM:276300); Lynch syndrome (ORPHA:144, occasional)
- APC2 (APC regulator of Wnt signaling pathway 2): Sotos syndrome (ORPHA:821, very rare)
- TGFBR2 (transforming growth factor beta receptor 2): Lynch syndrome (ORPHA:144, occasional)
- HSPG2 (heparan sulfate proteoglycan 2): 1p36 deletion syndrome (ORPHA:1606, occasional)
- LUZP1 (leucine zipper protein 1): 1p36 deletion syndrome (ORPHA:1606, occasional)
- KCNAB2 (potassium voltage-gated channel subfamily A regulatory beta subunit 2): 1p36 deletion syndrome (ORPHA:1606, occasional)
- BRD4 (bromodomain containing 4): NUT midline carcinoma (ORPHA:443167, frequent)
- ASCL1 (achaete-scute family bHLH transcription factor 1): Haddad syndrome (ORPHA:99803, occasional)
- KIF1B (kinesin family member 1B): neuroblastoma, susceptibility to, 1 (OMIM:256700)
- NPAT (nuclear protein, coactivator of histone transcription): Familial colorectal cancer Type X (ORPHA:440437, occasional)
- GDNF (glial cell derived neurotrophic factor): Congenital central hypoventilation syndrome (ORPHA:661, occasional)
- MYO1H (myosin IH): Congenital central hypoventilation syndrome (ORPHA:661, occasional)
- BRCA2 (BRCA2 DNA repair associated): Familial colorectal cancer Type X (ORPHA:440437, occasional)
- CASZ1 (castor zinc finger 1): 1p36 deletion syndrome (ORPHA:1606, occasional)
- EDN3 (endothelin 3): Congenital central hypoventilation syndrome (ORPHA:661, occasional)
- PTPN11 (protein tyrosine phosphatase non-receptor type 11): Noonan syndrome with multiple lentigines (ORPHA:500, occasional)
- LMO1 (LIM domain only 1): Neuroblastoma (ORPHA:635, very frequent)
- LBX1 (ladybird homeobox 1): Congenital central hypoventilation syndrome (ORPHA:661, occasional)
- MMP23B (matrix metallopeptidase 23B): 1p36 deletion syndrome (ORPHA:1606, occasional)
- POLE (DNA polymerase epsilon, catalytic subunit): Familial colorectal cancer Type X (ORPHA:440437, occasional)
- POLD1 (DNA polymerase delta 1, catalytic subunit): Familial colorectal cancer Type X (ORPHA:440437, occasional)
- SKI (SKI proto-oncogene): 1p36 deletion syndrome (ORPHA:1606, occasional)
- MSH2 (mutS homolog 2): Lynch syndrome (ORPHA:144, occasional)
- GPC4 (glypican 4): Simpson-Golabi-Behmel syndrome (ORPHA:373, occasional)
- NF1 (neurofibromin 1): neurofibromatosis-Noonan syndrome (OMIM:601321, 1/21)
- HACE1 (HECT domain and ankyrin repeat containing E3 ubiquitin protein ligase 1): Neuroblastoma (ORPHA:635, very frequent)
- PALB2 (partner and localizer of BRCA2): Fanconi anemia complementation group N (OMIM:610832, 1/7)
- PRKCZ (protein kinase C zeta): 1p36 deletion syndrome (ORPHA:1606, occasional)

Further genes annotated to more specific terms (2):
- MAPRE2 (microtubule associated protein RP/EB family member 2)
- TUBB (tubulin beta class I)

Identifier: HP:0003006
Synonyms: Cancer of early nerve cells
Parent terms: is a Neuroblastic tumor; is a Peripheral primitive neuroectodermal neoplasm
Child terms with annotated genes: Ganglioneuroblastoma (7); Localized neuroblastoma (2)
